Organism: Homo sapiens
Source: Harmonizome dataset GO Biological Process Annotations 2023
Set type: biological process
Association: gene-biological process associations from curated gene annotations
Measurement: association by literature curation

Genes (15):
FGFR2, PDGFRA, SIX1, MTHFD1, LHX1, NIPBL, HOXA1, EIF4A3, MTHFD1L, TBX1, TGFBR1, TWIST1, TFAP2A, IRX5, TGFBR2

Gene set: embryonic cranial skeleton morphogenesis
The process in which the anatomical structures of the cranial skeleton are generated and organized during the embryonic phase. (Gene Ontology, GO_0048701)
Link: http://amigo.geneontology.org/amigo/term/GO_0048701
